# filopodium assembly

Organism: Danio rerio
Source: ZFIN single-gene phenotypes, by affected structure or process
Aspect: biological process

The assembly of a filopodium, a thin, stiff protrusion extended by the leading edge of a motile cell such as a crawling fibroblast or amoeba, or an axonal growth cone.

Genes whose perturbation gives this phenotype (6):
- s1pr1 (sphingosine-1-phosphate receptor 1): (increased occurrence) y1Tg + MO2-s1pr1 ZDB-PUB-120907-16
- trpc1 (transient receptor potential cation channel, subfamily C, member 1): (paedomorphic growth) WT + MO1-trpc1 ZDB-PUB-100302-15; (paedomorphic growth) y1Tg + MO1-trpc1 ZDB-PUB-100302-15
- katna1 (katanin catalytic subunit A1): (process quality) WT + MO1-katna1 ZDB-PUB-100929-7
- nostrin (nitric oxide synthase trafficking): (disrupted) s843Tg/+ + MO2-nostrin ZDB-PUB-120706-13
- spast (spastin): (process quality) WT + MO1-spast ZDB-PUB-100929-7
- amotl2a (angiomotin like 2a): (disrupted) TU + MO1-amotl2a ZDB-PUB-070303-6

Identifier: GO:0046847
Parent terms: is a plasma membrane bounded cell projection assembly
